# UV protection (GO:0009650)

Organism: Homo sapiens
Source: miEAA, GO Annotations indirect mature

microRNAs (88):
- hsa-let-7b-5p
- hsa-miR-1200
- hsa-miR-1207-5p
- hsa-miR-1226-3p
- hsa-miR-1229-3p
- hsa-miR-124-3p
- hsa-miR-1253
- hsa-miR-140-5p
- hsa-miR-155-5p
- hsa-miR-1587
- hsa-miR-181b-5p
- hsa-miR-183-5p
- hsa-miR-1908-5p
- hsa-miR-1911-3p
- hsa-miR-192-5p
- hsa-miR-193b-3p
- hsa-miR-210-3p
- hsa-miR-2114-3p
- hsa-miR-215-5p
- hsa-miR-218-5p
- hsa-miR-24-3p
- hsa-miR-26b-5p
- hsa-miR-3074-5p
- hsa-miR-30a-5p
- hsa-miR-30b-5p
- hsa-miR-3147
- hsa-miR-324-3p
- hsa-miR-338-3p
- hsa-miR-34a-5p
- hsa-miR-3620-5p
- hsa-miR-373-3p
- hsa-miR-378a-5p
- hsa-miR-4251
- hsa-miR-4259
- hsa-miR-4293
- hsa-miR-4324
- hsa-miR-4437
- hsa-miR-4497
- hsa-miR-449a
- hsa-miR-4524a-3p
- hsa-miR-4537
- hsa-miR-4670-3p
- hsa-miR-4674
- hsa-miR-4733-3p
- hsa-miR-4763-3p
- hsa-miR-4767
- hsa-miR-4786-5p
- hsa-miR-4795-5p
- hsa-miR-484
- hsa-miR-505-5p
- hsa-miR-5087
- hsa-miR-544b
- hsa-miR-548av-3p
- hsa-miR-548av-5p
- hsa-miR-548g-3p
- hsa-miR-548k
- hsa-miR-548n
- hsa-miR-5683
- hsa-miR-576-3p
- hsa-miR-6077
- hsa-miR-610
- hsa-miR-6124
- hsa-miR-6134
- hsa-miR-615-3p
- hsa-miR-615-5p
- hsa-miR-628-5p
- hsa-miR-634
- hsa-miR-651-3p
- hsa-miR-663a
- hsa-miR-6719-3p
- hsa-miR-6741-5p
- hsa-miR-6742-5p
- hsa-miR-6770-5p
- hsa-miR-6787-5p
- hsa-miR-6800-3p
- hsa-miR-6807-5p
- hsa-miR-6820-5p
- hsa-miR-6823-3p
- hsa-miR-7152-5p
- hsa-miR-769-5p
- hsa-miR-7704
- hsa-miR-8054
- hsa-miR-8055
- hsa-miR-8060
- hsa-miR-885-5p
- hsa-miR-92a-2-5p
- hsa-miR-92b-3p
- hsa-miR-9500
